# FOXK1 (forkhead box K1) (part 2 of 2)

Organism: Homo sapiens
Source: TFLink, small- and large-scale evidence

Targets, continued:
MTIF3, MTMR14, MTMR3, MTMR4, MTMR9, MTO1, MTOR, MTPAP, MTR, MTRF1, MTRF1L, MTRFR, MTTP, MTUS1, MTX1, MUC1, MVK, MXD1, MXD3, MXD4, MXI1, MYBBP1A, MYG1, MYH9, MYL11,
MYNN, MYO9B, MYOM2, MYPOP, MYRF, MZF1, MZT2A, MZT2B, N4BP2L2, NAA25, NAA38, NAA40, NAA60, NAA80, NACA, NACC1, NADK, NADK2, NAF1, NAGK, NAGLU, NAGPA, NALCN, NAP1L4, NAPA,
NAPB, NARF, NASP, NAT1, NAT10, NATD1, NAXE, NBEA, NBL1, NBR1, NCAPD2, NCBP2, NCBP2AS2, NCBP3, NCDN, NCLN, NCOA2, NCOA3, NCOA4, NCOA5, NCOA7, NCOR2, NCR3LG1, NDC80, NDFIP1,
NDRG1, NDRG4, NDST4, NDUFA11, NDUFA2, NDUFA3, NDUFA7, NDUFAF1, NDUFAF4, NDUFAF6, NDUFAF8, NDUFB3, NDUFB5, NDUFC2-KCTD14, NDUFS2, NDUFS6, NDUFS7, NDUFS8, NDUFV3, NECAP1, NECAP2, NECTIN2, NECTIN4, NEDD4, NEDD8,
NEDD8-MDP1, NEK2, NEK7, NEK8, NEK9, NELFA, NEMP1, NENF, NES, NEU1, NFAT5, NFE2L1, NFIA, NFIB, NFIX, NFKB2, NFKBIB, NFKBID, NFKBIL1, NFX1, NFYC, NGDN, NGEF, NHERF1, NHLRC3,
NHSL1, NIBAN2, NIP7, NIPAL3, NIPSNAP2, NIT2, NKAP, NKAPD1, NKD2, NKTR, NLE1, NLK, NLN, NLRC5, NME1, NME2, NME7, NMT2, NOA1, NOC3L, NOC4L, NOCT, NOD2, NOL12, NOL6,
NOL7, NOLC1, NOP14, NOP16, NOP53, NOP58, NOP9, NOSIP, NPEPL1, NPHP4, NPHS1, NPIPB2, NPL, NPM1, NPRL2, NQO2, NR1D1, NR1D2, NR1H2, NR2F1, NR2F2, NR3C1, NR3C2, NR4A2, NR4A3,
NR6A1, NRAS, NRBF2, NRG2, NRL, NRN1, NRP1, NSA2, NSFL1C, NSL1, NSMCE2, NSMF, NSRP1, NSUN4, NSUN6, NT5C3A, NTHL1, NTRK3, NUAK1, NUB1, NUBP1, NUBP2, NUBPL, NUCLEOLIN, NUDT13,
NUDT2, NUDT21, NUDT5, NUDT6, NUF2, NUFIP1, NUFIP2, NUMA1, NUMBL, NUP107, NUP133, NUP153, NUP155, NUP160, NUP205, NUP214, NUP35, NUP42, NUP54, NUP62, NUS1, NUSAP1, NVL, NXF1, NXN,
OAT, OAZ2, OBSCN, OBSCN-AS1, ODAD3, ODAD4, ODF2, OFCC1, OGA, OGDH, OGFOD1, OGFOD2, OGFOD3, OGT, OIP5, OLFM3, OLFML3, OMA1, OPA1, OPN4, OPTN, OR2I1, ORAI1, ORC6, ORMDL2,
ORMDL3, OS9, OSBPL1A, OSBPL2, OSBPL3, OSBPL5, OSBPL9, OSCAR, OSER1, OSGEP, OSR2, OTUD1, OTUD4, OXCT1, OXNAD1, P2RX7, P2RY6, P3H3, P4HA2, P4HB, PAAF1, PAAT, PABPN1, PAF1, PAFAH2,
PAGR1, PAIP2, PAIP2B, PAK1IP1, PAK4, PAM16, PANK1, PANK2, PANK3, PANX2, PAPLN, PAQR4, PARK7, PARL, PARN, PARP10, PARP3, PARS2, PAX6, PAXBP1, PBX1, PBX3, PC, PCBP1, PCBP2,
PCBP3, PCDH1, PCDH7, PCDH9, PCID2, PCLAF, PCM1, PCMTD1, PCMTD2, PCNA, PCNP, PCNT, PCNX3, PCSK6, PCTP, PDCD10, PDCD11, PDCD4, PDCD7, PDCL, PDE4A, PDE4B, PDE4D, PDE6D, PDE7B,
PDGFB, PDGFC, PDHX, PDIA3, PDIA5, PDIA6, PDK1, PDK2, PDK4, PDLIM2, PDPR, PDXK, PELI1, PELP1, PER1, PER2, PES1, PET100, PEX1, PEX10, PEX26, PEX3, PEX5, PEX6, PFAS,
PFDN4, PFDN6, PFKL, PFKM, PGAP3, PGBD2, PGBD4, PGGT1B, PGLS, PGM2L1, PHACTR3, PHACTR4, PHAF1, PHAX, PHB1, PHB2, PHC3, PHF12, PHF13, PHF14, PHF19, PHF20, PHF20L1, PHF3, PHF5A,
PHF6, PHF7, PHF8, PHIP, PHKG2, PHLPP1, PHYHIP, PI4K2A, PI4KA, PIBF1, PIERCE2, PIF1, PIGF, PIGG, PIGK, PIGL, PIGQ, PIH1D1, PIH1D2, PIK3AP1, PIK3C2A, PIK3C3, PIK3CA, PIK3IP1, PIK3R2,
PIKFYVE, PIM1, PIM2, PIN4, PINX1, PIP4P1, PIP5K1A, PIP5K1C, PIP5KL1, PIPOX, PITX3, PJA1, PJA2, PKD1L2, PKDCC, PKIB, PKIG, PKM, PKMYT1, PKN1, PKN2, PKP1, PLA2G6, PLAC8, PLAU,
PLCL1, PLCXD1, PLD3, PLD6, PLEKHA4, PLEKHA8, PLEKHG2, PLEKHH3, PLEKHJ1, PLEKHM3, PLK3, PLK5, PLOD3, PLS3, PLSCR1, PLSCR3, PLXDC1, PLXNB2, PLXND1, PMEL, PML, PMM2, PMP22, PMPCB, PMS2,
PNISR, PNKD, PNO1, PNPLA6, PNPLA7, PNPLA8, PNPT1, PNRC1, POC1A, POC1B, POC5, PODNL1, POFUT2, POGLUT1, POGZ, POLDIP2, POLDIP3, POLG2, POLH, POLR1A, POLR1C, POLR1E, POLR1G, POLR1H, POLR2A,
POLR2C, POLR2H, POLR2K, POLR2M, POLR3A, POLR3E, POLR3K, POLRMT, POMK, POMP, POP4, POP7, PPEF1, PPHLN1, PPIA, PPIB, PPIH, PPIL2, PPIL3, PPIL4, PPIP5K2, PPM1A, PPM1B, PPM1G, PPM1J,
PPM1K, PPM1L, PPOX, PPP1CC, PPP1R10, PPP1R12C, PPP1R13L, PPP1R15A, PPP1R16A, PPP1R35, PPP1R37, PPP1R3D, PPP1R3E, PPP1R3F, PPP1R8, PPP1R9B, PPP2R1A, PPP2R1B, PPP2R3B, PPP2R5C, PPP4R3A, PPP4R3B, PPP6R1, PPRC1, PPWD1,
PQBP1, PRADC1, PRAF2, PRC1, PRCC, PRCD, PRDX1, PRDX3, PRDX4, PRIM2, PRKAR1A, PRKCSH, PRKD2, PRKD3, PRKDC, PRKRIP1, PRMT2, PRMT5, PRMT9, PROSER1, PROX1, PRPF18, PRPF19, PRPF31, PRPF38B,
PRPF4, PRPF40B, PRPF6, PRR11, PRR14, PRR14L, PRR3, PRR5, PRR5-ARHGAP8, PRRC1, PRRC2A, PRRC2C, PRRG2, PRRT3, PRSS12, PRSS8, PSEN1, PSIP1, PSKH1, PSMA5, PSMB1, PSMB3, PSMB4, PSMB5, PSMB6,
PSMB7, PSMC1, PSMC2, PSMC3, PSMC5, PSMC6, PSMD11, PSMD13, PSMD2, PSMD3, PSMD4, PSMD8, PSMD9, PSMF1, PSMG2, PSPH, PTBP3, PTCD3, PTCH1, PTEN, PTGES, PTGES3, PTGES3L, PTK7, PTMA,
PTP4A1, PTPA, PTPDC1, PTPN12, PTPN4, PTPRF, PTRH2, PTTG1IP, PUM1, PURA, PURB, PVR, PWP1, PWWP2A, PXK, PXMP4, PXN, PYCR2, PYROXD1, QRFP, QRICH1, QTRT1, QTRT2, R3HCC1L, RAB11A,
RAB11FIP2, RAB13, RAB14, RAB18, RAB1B, RAB26, RAB29, RAB2A, RAB30, RAB39B, RAB3A, RAB3D, RAB3IL1, RAB40B, RAB40C, RAB42, RAB5B, RAB5C, RAB5IF, RAB7A, RAB9A, RABEP1, RABGAP1L, RABGEF1, RACGAP1,
RAD17, RAD18, RAD21, RAD23B, RAD51AP1, RAD51B, RAD54B, RAD54L, RAD9B, RADX, RAG1, RAI1, RALBP1, RALGAPB, RALGDS, RALY, RANBP2, RANBP3L, RANGAP1, RAP1A, RAP1GAP2, RAP2A, RAPGEF2, RAPGEF3, RAPGEFL1,
RARA, RARG, RASAL2, RASGEF1B, RASGRP3, RASSF6, RBBP4, RBBP5, RBBP6, RBBP8, RBFA, RBFOX2, RBKS, RBL1, RBL2, RBM18, RBM22, RBM23, RBM27, RBM28, RBM3, RBM33, RBM39, RBM41, RBM42,
RBM45, RBM48, RBM8A, RBPJ, RBPJL, RBPMS, RBSN, RCAN1, RCC1, RCC2, RCCD1, RCHY1, RCL1, RCN1, RDM1, RECQL, RECQL5, REEP3, REPIN1, RERE, RETSAT, REV1, REV3L, REXO4, REXO5,
RFC3, RFC5, RFFL, RFT1, RFTN1, RFX2, RFXAP, RGL1, RGMA, RGS2, RGS5, RHBDD1, RHBDF1, RHEBL1, RHOA, RHOBTB3, RHOT2, RIBC1, RIBC2, RIF1, RIGI, RIOK3, RITA1, RLF, RMC1,
RMDN3, RMI1, RMI2, RMND1, RMND5A, RNASE4, RNF121, RNF125, RNF13, RNF139, RNF166, RNF167, RNF185, RNF19B, RNF207, RNF217, RNF220, RNF223, RNF26, RNF38, RNF41, RNF43, RNF44, RNF5, RNFT2,
RNH1, RNPEP, RNPS1, RO60, ROM1, RORA, RPA3, RPAP1, RPF2, RPGR, RPGRIP1L, RPIA, RPL10, RPL12, RPL13A, RPL14, RPL18, RPL18A, RPL22, RPL23, RPL23A, RPL24, RPL26, RPL26L1, RPL27,
RPL27A, RPL29, RPL31, RPL34, RPL36, RPL36A, RPL36A-HNRNPH2, RPL37, RPL38, RPL4, RPL41, RPL5, RPL6, RPL7A, RPL7L1, RPL8, RPL9, RPLP0, RPN1, RPN2, RPP14, RPP30, RPP38, RPRD1B, RPRD2,
RPS12, RPS13, RPS14, RPS15A, RPS18, RPS19BP1, RPS21, RPS24, RPS25, RPS26, RPS27, RPS27L, RPS28, RPS29, RPS3A, RPS5, RPS6KA5, RPS6KB1, RPS7, RPS8, RPTOR, RPUSD2, RRAGD, RRAS, RRAS2,
RRP1, RRP12, RRP15, RRP9, RRS1, RSBN1L, RSF1, RSL1D1, RSL24D1, RSPH4A, RSRP1, RTBDN, RTCB, RTEL1, RTEL1-TNFRSF6B, RTL10, RTN2, RTTN, RUBCN, RUFY1, RUFY3, RUMY2, RUNDC3A, RUNDC3B, RUSF1,
RUVBL2, RXFP4, RXRB, S100A10, S100A14, S100A6, SACK1H, SAFB, SAFB2, SAMD10, SAMD11, SAMD13, SAMD4B, SANBR, SAP30, SAP30BP, SAR1B, SARAF, SARNP, SARS2, SART1, SASS6, SAT1, SBDS, SBF2,
SBNO1, SBNO2, SCAF1, SCAMP3, SCN4B, SCN8A, SCNM1, SCO1, SCOC, SCRN3, SDAD1, SDC3, SDCCAG8, SDE2, SDF4, SDHB, SDHC, SDHD, SDK1, SDR39U1, SEC13, SEC14L1, SEC14L2, SEC14L5, SEC16B,
SEC22A, SEC22B, SEC23IP, SEC24D, SEC31A, SECISBP2, SEL1L, SELENBP1, SELENOH, SELENOP, SELENOS, SEMA3B, SEMA3E, SEMA4B, SEMA4C, SEMA4D, SEMA5A, SEMA6A, SENP2, SEPSECS, SEPTIN11, SEPTIN5, SEPTIN7, SERBP1, SERINC1,
SERINC3, SERINC4, SERP1, SERPINF1, SERPINI1, SESN1, SESN2, SETD3, SETD4, SETD6, SETD7, SETDB1, SETDB2, SETMAR, SETX, SF3A2, SF3A3, SF3B2, SF3B3, SF3B5, SF3B6, SFI1, SFMBT2, SFPQ, SFR1,
SFT2D2, SFT2D3, SGK3, SGO1, SGSM2, SGTA, SGTB, SH2D6, SH3BP1, SH3BP2, SH3GL3, SH3GLB1, SH3RF2, SH3TC1, SHANK2, SHARPIN, SHBG, SHC1, SHC4, SHCBP1, SHF, SHLD1, SHLD2, SHLD3, SHMT1,
SHOC2, SHPRH, SIAH1, SIDT2, SIK2, SIKE1, SINHCAF, SIRT1, SIRT2, SIRT3, SIRT4, SIRT6, SIVA1, SIX1, SIX5, SKA2, SKIC8, SKIDA1, SKP1, SKP2, SLC11A2, SLC12A2, SLC12A4, SLC12A6, SLC16A1,
SLC16A11, SLC16A5, SLC16A6, SLC1A2, SLC1A3, SLC1A5, SLC20A2, SLC22A11, SLC22A2, SLC22A23, SLC22A4, SLC22A7, SLC24A1, SLC25A11, SLC25A12, SLC25A16, SLC25A26, SLC25A28, SLC25A3, SLC25A36, SLC25A40, SLC25A44, SLC25A45, SLC25A51, SLC26A1,
SLC27A1, SLC27A5, SLC29A3, SLC2A1, SLC2A11, SLC2A6, SLC30A10, SLC30A5, SLC33A1, SLC33A2, SLC35A2, SLC35A5, SLC35B1, SLC35E1, SLC35E2B, SLC35E3, SLC35E4, SLC35H1, SLC38A1, SLC38A2, SLC38A7, SLC38A9, SLC39A1, SLC39A3, SLC39A6,
SLC39A7, SLC39A8, SLC44A1, SLC45A2, SLC45A4, SLC46A1, SLC47A1, SLC49A3, SLC49A4, SLC4A1AP, SLC4A2, SLC5A10, SLC5A6, SLC67A1, SLC6A12, SLC6A15, SLC6A6, SLC6A9, SLC7A11, SLC8A2, SLCO3A1, SLFN12, SLIRP, SLIT2, SLMAP,
SLTM, SLU7, SLX9, SMAD4, SMAD7, SMARCAD1, SMARCD1, SMARCD3, SMC1A, SMC1B, SMC2, SMC3, SMCR8, SMG1, SMG5, SMG6, SMG8, SMIM14, SMIM26, SMPD3, SMPD4, SMTN, SNAP29, SNAPC5, SND1,
SNF8, SNRNP200, SNRNP25, SNRNP27, SNRNP70, SNRPA, SNRPC, SNRPD3, SNRPE, SNRPG, SNTB2, SNUPN, SNX1, SNX12, SNX27, SNX29, SNX5, SNX8, SOCS7, SON, SOS1, SOX12, SOX7, SP1, SP2,
SPACA5, SPAG9, SPANXB1, SPAST, SPATA2, SPATA33, SPATA4, SPC24, SPECC1, SPEG, SPEN, SPG21, SPG7, SPHK2, SPIDR, SPIRE2, SPN, SPNS1, SPOCK2, SPOP, SPPL2B, SPPL3, SPRED2, SPRING, SPRTN,
SPRY1, SPRY2, SPRYD4, SPSB1, SPSB3, SPTAN1, SPTBN1, SPTBN4, SPTLC1, SQLE, SREBF2, SREK1, SREK1IP1, SRF, SRFBP1, SRGAP2C, SRGAP3, SRP14, SRP68, SRP9, SRPK2, SRPRB, SRRM5, SRSF1, SRSF10,
SRSF11, SRSF2, SRSF3, SRSF5, SRSF7, SRSF8, SS18, SSBP1, SSBP2, SSBP4, SSH2, SSNA1, SSU72, ST13, ST6GALNAC2, ST6GALNAC3, ST7, ST7L, STAG2, STARD10, STAT1, STAT3, STAU1, STAU2, STC2,
STEEP1, STIL, STK11, STK11IP, STK32C, STK35, STK40, STKLD1, STMN1, STMN3, STOML2, STON2, STOX2, STPG1, STPG3, STRADB, STRIP1, STT3A, STUM, STX16, STX16-NPEPL1, STX18, STX2, STXBP2, SUFU,
SUGP1, SUMF1, SUMF2, SUMO1, SUN1, SUN2, SUPT3H, SUPT4H1, SUPT5H, SUPT7L, SUPV3L1, SURF1, SURF2, SURF4, SYCE2, SYCP2L, SYF2, SYN3, SYNGR1, SYNGR4, SYNJ1, SYS1, SYS1-DBNDD2, SYT12, SZRD1,
TACC1, TACO1, TADA1, TAF10, TAF11, TAF12, TAF13, TAF15, TAF4B, TAF5L, TAF6, TAF6L, TAF8, TAF9, TAPBPL, TAPT1, TARBP2, TARDBP, TARS1, TARS2, TASOR, TASOR2, TATDN3, TBC1D10B, TBC1D12,
TBC1D13, TBC1D14, TBC1D15, TBC1D16, TBC1D17, TBC1D19, TBC1D22A, TBC1D23, TBC1D29P, TBC1D31, TBC1D32, TBC1D7, TBC1D8, TBC1D8B, TBCB, TBCE, TBCEL, TBL1X, TBL1XR1, TBL2, TBL3, TBP, TBPL1, TBPL2, TBX10,
TBX15, TBX18, TBX2, TBX3, TCEA1, TCEA2, TCEANC2, TCF4, TCF7, TCHP, TCN1, TCN2, TCOF1, TCP1, TCP11L1, TCP11L2, TCTA, TCTN3, TDG, TDP1, TDRD7, TDRKH, TECPR2, TEDC1, TEF,
TEFM, TEKT1, TELO2, TENM3, TEPSIN, TERF1, TERF2, TES, TESK2, TEX261, TFAM, TFAP4, TFB2M, TFDP2, TFPT, TGFBI, TGM2, TGOLN2, THADA, THAP10, THAP2, THAP5, THAP6, THAP9, THBS3,
THOC1, THOC5, THOP1, THRAP3, THUMPD1, THUMPD3, THYN1, TIA1, TICAM2, TICRR, TIGD2, TIMM10, TIMM10B, TIMM13, TIMM17B, TIMM22, TIMM29, TIMM44, TIMM8B, TIMM9, TIPARP, TIPIN, TJP1, TK1, TLCD1,
TLDC2, TLE1, TLE2, TLE3, TLE4, TLK1, TLK2, TLL2, TLX3, TM2D1, TM7SF3, TMBIM6, TMC8, TMCC3, TMED10, TMED2, TMED4, TMED7, TMEM100, TMEM101, TMEM106C, TMEM114, TMEM115, TMEM116, TMEM117,
TMEM121, TMEM143, TMEM14B, TMEM161A, TMEM161B, TMEM167B, TMEM170A, TMEM183A, TMEM186, TMEM187, TMEM192, TMEM201, TMEM204, TMEM208, TMEM209, TMEM222, TMEM230, TMEM237, TMEM242, TMEM245, TMEM248, TMEM259, TMEM38B, TMEM39A, TMEM41A,
TMEM41B, TMEM42, TMEM43, TMEM50A, TMEM59, TMEM69, TMEM70, TMEM79, TMEM87A, TMEM94, TMEM97, TMF1, TMOD1, TMTC1, TMTC2, TNFAIP1, TNFAIP2, TNFSF14, TNFSF8, TNIP1, TNK2, TNKS, TNRC18, TNRC6B, TNRC6C,
TNS4, TNXB, TOB1, TOB2, TOGARAM1, TOM1, TOM1L2, TOMM20, TOMM40L, TOMM6, TOMM70, TOP1, TOP2A, TOP3A, TOR1A, TPD52L2, TPGS1, TPP2, TPR, TPRA1, TPRG1L, TPT1, TRA2A, TRABD, TRABD2A,
TRAF2, TRAF3, TRAF6, TRAK2, TRAM1, TRAM2, TRAPPC12, TRAPPC13, TRAPPC2L, TRAPPC3, TRAPPC4, TRAPPC6A, TRAV8-6, TRBV6-7, TRDV1, TREX1, TRIAP1, TRIB1, TRIB2, TRIM11, TRIM2, TRIM23, TRIM27, TRIM38, TRIM41,
TRIM46, TRIM47, TRIM52, TRIM7, TRIM8, TRIO, TRIP12, TRIP13, TRIP4, TRMT1, TRMT10A, TRMT10C, TRMT13, TRMT2A, TRMT44, TRMT6, TRMT61A, TRMT61B, TRNT1, TRPC4, TRPV2, TRUB1, TRUB2, TSACC, TSC1,
TSC2, TSC22D1, TSC22D4, TSEN34, TSFM, TSG101, TSGA10, TSLIG2, TSN, TSNAX, TSNAX-DISC1, TSPAN1, TSPAN5, TSPO, TSPYL1, TSR1, TSR2, TSR3, TSSC4, TST, TTBK2, TTC13, TTC14, TTC27, TTC31,
TTC34, TTC39A, TTC39C, TTF2, TTI1, TTI2, TTLL11, TTLL13, TTLL3, TTYH3, TUBB4B, TUBD1, TUBE1, TUBGCP6, TUSC2, TUT1, TUT7, TVP23B, TWF1, TWNK, TXN, TXN2, TXNDC12, TXNDC9, TXNIP,
TXNL4A, TXNRD1, TYK2, TYSND1, TYW1, TYW2, TZMP1, U2SURP, UACA, UBA1, UBA2, UBA52, UBA6, UBAC1, UBALD1, UBALD2, UBAP1L, UBAP2, UBAP2L, UBB, UBC, UBE2B, UBE2D3, UBE2D4, UBE2F,
UBE2F-SCLY, UBE2G2, UBE2I, UBE2Q1, UBE2QL1, UBE2V1, UBE2Z, UBE3B, UBE3C, UBFD1, UBIAD1, UBL5, UBL7, UBLCP1, UBN2, UBOX5, UBQLN1, UBQLN4, UBR2, UBR4, UBTD1, UBXN11, UBXN6, UBXN7, UCHL1,
UCHL5, UCKL1, UCP2, UEVLD, UFC1, UFM1, UFSP2, UHRF2, ULBP1, ULK1, ULK4, UMAD1, UMPS, UNC13A, UNC13D, UNG, UQCC1, UQCC4, UQCC6, UQCR10, UQCRC1, UQCRC2, UQCRH, URB1, URB2,
URI1, URM1, UROD, UROS, USE1, USF1, USF2, USF3, USP1, USP14, USP16, USP19, USP2, USP21, USP30, USP36, USP4, USP40, USP48, USP49, USP5, USP9X, USPL1, UST, UTP11,
UTP15, UTP18, UTP25, UTP3, UTP4, VAC14, VAMP7, VAPB, VARS2, VASP, VCPIP1, VCPKMT, VDAC1, VGLL4, VIPAS39, VIRMA, VMA12, VMA22, VMAC, VMP1, VPS11, VPS13B, VPS18, VPS26A, VPS26C,
VPS28, VPS29, VPS33A, VPS35, VPS35L, VPS41, VPS45, VPS4B, VPS50, VPS51, VPS52, VPS72, VPS8, VRK3, VTA1, WARS1, WASF1, WASF2, WASHC4, WASHC5, WASL, WBP1, WBP2, WBP2NL, WDPCP,
WDR17, WDR20, WDR24, WDR25, WDR26, WDR36, WDR37, WDR4, WDR45, WDR46, WDR48, WDR53, WDR59, WDR5B, WDR70, WDR74, WDR75, WDR77, WDR81, WDR83, WDR83OS, WDTC1, WEE1, WFDC3, WHAMM,
WIPF2, WIPI1, WIPI2, WIZ, WNK1, WNT1, WNT2B, WSB1, WSCD1, XAB2, XPC, XPNPEP3, XPO5, XPO6, XPO7, XRCC6, XRN1, XXYLT1, YAE1, YAF2, YBX3, YDJC, YEATS4, YIF1A, YIPF2,
YIPF3, YIPF4, YJU2B, YKT6, YME1L1, YPEL3, YPEL5, YTHDC1, YTHDF1, YWHAE, ZBTB1, ZBTB10, ZBTB2, ZBTB25, ZBTB26, ZBTB35, ZBTB37, ZBTB4, ZBTB40, ZBTB41, ZBTB5, ZBTB6, ZBTB9, ZC3H10, ZC3H12A,
ZC3H12C, ZC3H12D, ZC3H13, ZC3H18, ZC3H3, ZCCHC14, ZCCHC24, ZCCHC4, ZCCHC7, ZCCHC8, ZDHHC16, ZDHHC18, ZDHHC2, ZDHHC4, ZDHHC8, ZEB1, ZER1, ZFAND2B, ZFAND3, ZFAND4, ZFAND5, ZFC3H1, ZFHX2, ZFHX4, ZFP36L1,
ZFP91, ZFP91-CNTF, ZFPL1, ZFYVE1, ZFYVE19, ZGRF1, ZIC2, ZKSCAN1, ZKSCAN2, ZKSCAN8, ZMAT2, ZMAT5, ZMIZ2, ZMPSTE24, ZMYND11, ZNF10, ZNF12, ZNF136, ZNF140, ZNF143, ZNF146, ZNF16, ZNF165, ZNF17, ZNF175,
ZNF181, ZNF182, ZNF189, ZNF19, ZNF2, ZNF200, ZNF212, ZNF217, ZNF221, ZNF223, ZNF225, ZNF226, ZNF227, ZNF233, ZNF250, ZNF254, ZNF26, ZNF260, ZNF263, ZNF266, ZNF268, ZNF276, ZNF277, ZNF286A, ZNF292,
ZNF3, ZNF304, ZNF324, ZNF324B, ZNF331, ZNF335, ZNF337, ZNF34, ZNF343, ZNF345, ZNF350, ZNF367, ZNF382, ZNF383, ZNF384, ZNF385A, ZNF391, ZNF407, ZNF410, ZNF417, ZNF438, ZNF440, ZNF461, ZNF473, ZNF48,
ZNF484, ZNF490, ZNF497, ZNF500, ZNF503, ZNF510, ZNF511, ZNF512B, ZNF513, ZNF514, ZNF524, ZNF526, ZNF529, ZNF540, ZNF544, ZNF548, ZNF549, ZNF550, ZNF554, ZNF564, ZNF565, ZNF566, ZNF567, ZNF568, ZNF57,
ZNF571, ZNF576, ZNF580, ZNF581, ZNF584, ZNF585A, ZNF585B, ZNF586, ZNF587, ZNF594, ZNF597, ZNF599, ZNF608, ZNF609, ZNF615, ZNF616, ZNF622, ZNF627, ZNF646, ZNF668, ZNF674, ZNF684, ZNF687, ZNF688, ZNF691,
ZNF696, ZNF7, ZNF704, ZNF707, ZNF709, ZNF721, ZNF740, ZNF764, ZNF770, ZNF771, ZNF774, ZNF775, ZNF778, ZNF786, ZNF789, ZNF790, ZNF791, ZNF8, ZNF81, ZNF821, ZNF829, ZNF830, ZNF843, ZNF862, ZNF891,
ZNFX1, ZNHIT1, ZNHIT2, ZNHIT3, ZNHIT6, ZNRD2, ZNRF1, ZSCAN12, ZSCAN2, ZSCAN22, ZSCAN30, ZSWIM1, ZSWIM3, ZSWIM4, ZSWIM6, ZSWIM8, ZWILCH, ZZEF1, ZZZ3
